OR6N1 (Homo sapiens): relations recorded in curated interaction databases

OR6N1 interacts with B3GALT5 (BioGRID) [PMID 33961781].